Organism: Homo sapiens
Source: Harmonizome dataset GeneRIF Biological Term Annotations
Set type: biological term
Association: gene-biological term associations from literature-supported statements describing functions of genes
Measurement: association by literature curation

Genes (136):
ABCB1, ABCC11, ACTR1B, ADAP1, ADRA2B, AGTR1, AHSG, AKT1, ANKS1B, ANXA1, APP, ARL2, ATAT1, ATP1A1, ATP1A2, ATXN3, BAIAP2, BDKRB2, BIRC5, CCP110, CDK1, CEP41, CKAP5, CLIP1, CLIP3,
CNP, CPAP, CRYAB, CYLD, DCX, DNAL1, DNM1, DPYSL2, ENAH, ENO1, EPS8, ERCC1, EZR, FAS, FES, GAN, GAS2L3, GNAQ, GRK2, HDAC6, HNRNPA1, HSP90AA1, HSPA4, HSPB1, HTT,
IL1B, ILK, KIF11, KIF1C, KIF2A, KIF2C, KPNB1, LRRK2, MAP2, MAP4, MAPK8, MAPRE2, MAPT, MCHR1, NDC80, NEDD1, NF2, NOS3, NRDC, NUF2, NUMA1, OFD1, PAK1, PCMT1, PDGFRA,
PLD2, PLK1, PPIA, PPP1R2, PRKCA, PRKCH, PRKN, PRNP, RAB11A, RAB5A, RAMP1, S100A8, S100A9, S100B, SCN1B, SCN5A, SELENOP, SEMA6A, SEPTIN2, SIRT2, SLC9A3, SLPI, SNCA, SNCAIP, SOD1,
SPAST, STMN1, STMN2, TBC1D3, TBCA, TBCC, TBCD, TBCE, TBCEL, TKT, TNKS, TP53, TPPP, TRIOBP, TTLL12, TTLL2, TTLL3, TTLL4, TUBA1A, TUBA1B, TUBA1C, TUBA4A, TUBB, TUBB1, TUBB2B,
TUBB3, TUBB4A, TUBB4B, TUBE1, TUBG1, TXNRD1, UCHL1, VAPB, VHL, ZMYND19, ZNRF1

Set: tubulin
